Organism: Sus scrofa
Source: Gene Ontology annotations
Aspect: biological process
Evidence codes: IEA electronic annotation

Genes annotated directly (2):
- TERB2 (telomere repeat binding bouquet formation protein 2): involved in, IEA
- TERB1 (telomere repeat binding bouquet formation protein 1): involved in, IEA

Further genes annotated to more specific terms (3):
FBXO47 MAJIN SUN1

GO term: meiotic telomere clustering
The cell cycle process in which the dynamic reorganization of telomeres occurs in early meiotic prophase, during which meiotic chromosome ends are gathered in a bouquet arrangement at the inner surface of the nuclear envelope proximal to the spindle pole body. This plays an important role in progression through meiosis and precedes synapsis.
Identifier: GO:0045141
Parent terms: is a telomere localization; is a chromosome organization involved in meiotic cell cycle; is a chromosome localization to nuclear envelope involved in homologous chromosome segregation
Child terms with annotated genes: meiotic telomere tethering at nuclear periphery (5)
